chlorhexidine
Homo sapiens, DSigDB

Evidence: approved drug, PubChem bioassay activity

Targets (49):
- ABCB1 (ATP binding cassette subfamily B member 1)
- ABHD5 (abhydrolase domain containing 5, lysophosphatidic acid acyltransferase): IC50 1.655 uM; IC50 2.138 uM; IC50 2.175 uM; IC50 2.635 uM
- APAF1 (apoptotic peptidase activating factor 1)
- AR (androgen receptor): Ratio Potency (uM) 3.30503 uM; Ratio Potency (uM) 3.72066 uM; Ratio Potency (uM) 16.9301 uM; Potency 16.9301 uM
- ATXN2 (ataxin 2): Potency 31.6228 uM
- BARD1 (BRCA1 associated RING domain 1)
- BRCA1 (BRCA1 DNA repair associated)
- CYP19A1 (cytochrome P450 family 19 subfamily A member 1): Potency 24.1139 uM; Potency 24.1881 uM
- CYP1A2 (cytochrome P450 family 1 subfamily A member 2)
- CYP2D6 (cytochrome P450 family 2 subfamily D member 6 (gene/pseudogene)): Potency 7.9433 uM
- DRD1 (dopamine receptor D1)
- ESR1 (estrogen receptor 1): Ratio Potency (uM) 6.61637 uM; Ratio Potency (uM) 9.31485 uM; Potency 12.2261 uM; Potency 19.3127 uM
- GBA1 (glucosylceramidase beta 1): Potency 6.3096 uM; Potency 16.3433 uM
- GSK3A (glycogen synthase kinase 3 alpha): AC50_uM 162.8 uM
- HKDC1 (hexokinase domain containing 1): IC50_Mean 8.99 uM
- HTT (huntingtin): Potency 14.1254 uM
- IDH1 (isocitrate dehydrogenase (NADP(+)) 1): Potency 14.581 uM
- IL1B (interleukin 1 beta)
- KCNQ1 (potassium voltage-gated channel subfamily Q member 1)
- KPNB1 (karyopherin subunit beta 1): Potency 51.7352 uM
- MAPT (microtubule associated protein tau)
- MC4R (melanocortin 4 receptor): IC50 1.997 uM
- MDM2 (MDM2 proto-oncogene)
- MDM4 (MDM4 regulator of p53)
- MLLT3 (MLLT3 super elongation complex subunit): AC50_uM 5.27 uM
- MMP2 (matrix metallopeptidase 2): IC50 7.63 uM
- MMP9 (matrix metallopeptidase 9): IC50 7.63 uM
- MRGPRX1 (MAS related GPR family member X1)
- NFE2L2 (NFE2 like bZIP transcription factor 2): Ratio Potency (uM) 2.2835 uM
- NLRP3 (NLR family pyrin domain containing 3)
- NR1H4 (nuclear receptor subfamily 1 group H member 4): Potency 48.6728 uM
- PAX8 (paired box 8): AC50_uM 5.69 uM; AC50_uM 12.25 uM; AC50_uM 20.02 uM; AC50_uM 21.59 uM
- PLIN1 (perilipin 1): IC50 2.138 uM; IC50 2.175 uM; IC50 2.312 uM
- PLIN5 (perilipin 5): IC50 1.655 uM; IC50 2.635 uM; IC50 2.642 uM; IC50 4.022 uM
- PPARD (peroxisome proliferator activated receptor delta): Potency 38.6622 uM
- PPP1CA (protein phosphatase 1 catalytic subunit alpha)
- RAD52 (RAD52 DNA repair protein): AC50_uM 1.7 uM
- RAD54L (RAD54 like)
- RORC (RAR related orphan receptor C): Potency 26.6032 uM
- SLC22A1 (solute carrier family 22 member 1): IC50 0.21 uM
- SLC22A2 (solute carrier family 22 member 2): IC50 0.4 uM
- SLC22A3 (solute carrier family 22 member 3): IC50 0.41 uM
- SLC47A1 (solute carrier family 47 member 1): IC50 0.7 uM
- SLC47A2 (solute carrier family 47 member 2): IC50 0.5 uM
- SNUPN (snurportin 1): Potency 51.7352 uM
- TARDBP (TAR DNA binding protein): Potency 25.1189 uM
- TDP1 (tyrosyl-DNA phosphodiesterase 1): Potency 12.9953 uM; Potency 16.3601 uM; Potency 18.8375 uM
- UBE2N (ubiquitin conjugating enzyme E2 N): IC50 2.197 uM; IC50 3.012 uM
- USP1 (ubiquitin specific peptidase 1): Potency 56.2341 uM
